Transcription factor: HES3 (hes family bHLH transcription factor 3)
Species: Homo sapiens
Database: ChEA3 tissue library, heart
Content: genes co-expressed with the factor in samples of this tissue

Co-expressed genes (300):
CAMKV ECEL1P1 DNMT3B ALPG DPPA5 HRH3 SOX2 PCSK9 PIM2 EGR4 ZDHHC22 DAZL FA2H CRIPTO3 MAGEA4 CNMD GLDC CRIPTO MAD2L2 MEF2B UTF1 USP44 SYN3 CRYGEP FAM120A2P
BHLHE23 ACTL6B RP11-640N20.6 DPPA2 LHFPL4 PDZD4 RP11-240B13.2 NANOGP2 CTD-2537I9.19 PNMA5 SYT6 PHC1 POU5F1 NANOGP8 FAM220CP CARMIL3 KIF5A RPSAP28 ZSCAN10 LEFTY1 PABPC1L2B ECEL1 PMAIP1 UCMA RP11-388B24.4
NMU HHLA1 MFSD6L RP3-406A7.1 ZNF296 VASH2 HMGA1P6 CLN8 RP11-389O22.4 MEIOB FRAT2 GDPD2 HTR1D GUCA1A RP11-307I14.2 TMEM125 RP11-759L5.2 EEF1A1P27 RP11-214N15.5 LARGE2 MT1G FGF19 RPL4P3 TERT CALB1
RP11-92C4.4 RPS15AP25 ZNF398 POTEKP GABRQ ERAS RP11-229A12.2 AC114755.4 TUBB8P7 KRT8P5 C13orf42 CTD-2061E19.1 KCNG3 RP11-204K16.1 RP11-347C18.1 AC104076.2 AC006445.6 RPS23P7 SCNN1G RP11-109P14.8 AC016577.1 CBLC RP11-481K9.4 CTB-85P21.1 CARMIL2
RPL18P13 RP11-313E4.1 CYP2S1 L1TD1 RP11-28P17.3 RP11-490K7.1 CYP2A13 RP11-166J22.1 AC108039.1 RPL10L RP11-829H16.2 RP11-804H8.5 HTR3A RP11-429H5.1 ALDOAP2 RPL7AP38 RP11-543E8.2 RP11-305L7.5 JPH4 RPSAP25 C2CD4C RP11-249C24.12 TERF1 RPS4XP21 EEF1A1P15
CPNE9 NLRP7 ZDHHC19 PRKCG RP11-440K22.1 KRTCAP3 RPL7P5 FXYD7 RPS8P3 SLC7A3 HTR6 RP11-126D17.1 AC068137.13 FOXH1 PNPLA5 RPSAP11 NPM1P50 EEF1A1P17 CLIC1P1 CFAP95 VSTM2B RP11-543B16.2 RP3-486I3.4 SCGB3A2 RP4-803A2.1
NLRP2 KLK13 SEPHS1 FCHO1 SALL2 PLAAT5 RPL10P1 RPS17P2 RP11-343B5.1 TENT5B NR1I2 RP11-416L21.2 RPL36AP6 RP4-570O12.2 RP5-837J1.1 RP1-182O16.1 ASS1P6 RP11-538P18.1 ABHD12B FOXB1 CKMT1A AC104131.1 CRYGD RPL34P33 RP11-329A14.2
RPS4XP10 AC009413.2 RP11-277E18.2 RPS15AP9 COX5BP1 RP11-104D3.2 TTYH1 RHOV TUBB8 GLS2 RPLP1P11 SYT3 UBBP1 RPL17P51 EIF4A1P6 TNFRSF8 NKX1-2 DCAF12L1 FTH1P5 PRR35 CRISP2 EPHA1 EPHX3 ZNF589 KLK8
CILP2 GABRA5 TSGA10IP LRRK1 ACTG1P21 DMRTB1 BTF3P9 PLP1 ATP5F1BP1 AF131215.1 AP1M2 RP11-85G20.2 ZFP42 AC099535.4 AC006539.2 DRAXIN ETV4 MATK RASAL1 PKMP2 CRABP1 RPL29P24 AC092569.2 RP11-267D19.2 RP11-356M20.1
PIPOX RPL12P21 SMPDL3B KLHDC7A SYNGR3 RP11-296A18.5 NRADDP RPRM BTF3P7 RP3-406A7.3 CKMT1B CTC-458A3.1 VRTN RPL21P6 KLF18 PDCL2 FGF4 TMEM132D ACTBP2 CTC-398G3.2 SLC25A3P1 ALDOAP1 TUBB4A VN1R51P HTR2C
NLRP12 SHISA7 CD19 RP5-1155K23.4 TAFA5 EEF1B2P2 ANKRD24 RBM46 C19orf84 TEX19 CD24 RP1-146I3.1 GALNT3 CCDC172 PEBP1P2 PLA2G3 POU5F1P4 CLPSL2 GRB7 HSP90AB1 P2RX2 SLC6A3 TTLL6 AC007326.1 IDO1
RP11-641C17.1 CR2 RPL39L NUTM1 GABRA3 FOXI3 FAM131B EIF4E1B ADGRG5 RP11-147K6.2 PGAM1P2 FOXA3 PIF1 UBBP4 RBFOX3 KDF1 POU3F4 NANOGP1 RP11-369G6.2 EEF1A1P7 RP11-451J24.1 RP11-672L10.5 RP11-344H11.5 UNC13A CHEK2
